Organism: Mus musculus
Source: Alliance of Genome Resources disease annotations
Evidence codes: IEA electronic annotation; TAS traceable author statement

Associated genes (141):
- Abcb1b (ATP-binding cassette, sub-family B member 1B): implicated via orthology, IEA based on Abcb1b (Rno)
- Akt2 (Akt serine/threonine kinase 2): implicated via orthology, IEA based on Akt2 (Rno) | marker via orthology, IEA based on AKT2 (Hsa)
- Angpt2 (angiopoietin 2): marker via orthology, IEA based on Angpt2 (Rno)
- Araf (Araf proto-oncogene, serine/threonine kinase): implicated via orthology, IEA based on Raf (Dme) | marker via orthology, IEA based on ARAF (Hsa)
- Areg (amphiregulin): implicated via orthology, IEA based on Areg (Rno)
- Aspm (abnormal spindle microtubule assembly): marker via orthology, IEA based on ASPM (Hsa)
- Atg7 (autophagy related 7): implicated via orthology, IEA based on Atg7 (Rno)
- Atrx (ATRX, chromatin remodeler): implicated via orthology, IEA based on ATRX (Hsa)
- Bad (BCL2-associated agonist of cell death): marker via orthology, IEA based on Bad (Rno)
- Barhl1 (BarH like homeobox 1): marker via orthology, IEA based on BARHL1 (Hsa)
- Bcan (brevican): implicated via orthology, IEA based on Bcan (Rno) | marker via orthology, IEA based on BCAN (Hsa), Bcan (Rno); IEA based on BCAN (Hsa)
- Bdkrb2 (bradykinin receptor, beta 2): marker via orthology, IEA based on Bdkrb2 (Rno)
- Birc5 (baculoviral IAP repeat-containing 5): marker via orthology, IEA based on Birc5 (Rno)
- Braf (B-Raf proto-oncogene, serine/threonine kinase): implicated via orthology, IEA based on Raf (Dme)
- Brca2 (breast cancer 2, early onset): implicated via orthology, IEA based on BRCA2 (Hsa)
- Brd7 (bromodomain containing 7): marker via orthology, IEA based on BRD7 (Hsa)
- Camk2a (calcium/calmodulin-dependent protein kinase II alpha): marker via orthology, IEA based on CAMK2A (Hsa)
- Camkk2 (calcium/calmodulin-dependent protein kinase kinase 2, beta): marker via orthology, IEA based on CAMKK2 (Hsa)
- Cav1 (caveolin 1, caveolae protein): marker via orthology, IEA based on Cav1 (Rno)
- Cav2 (caveolin 2): marker via orthology, IEA based on Cav2 (Rno)
- Ccn1 (cellular communication network factor 1): implicated via orthology, IEA based on CCN1 (Hsa)
- Ccnd1 (cyclin D1): implicated via orthology, IEA based on CCND1 (Hsa) | marker via orthology, IEA based on CCND1 (Hsa)
- Cd80 (CD80 antigen): implicated via orthology, IEA based on Cd80 (Rno)
- Cdk4 (cyclin dependent kinase 4): marker via orthology, IEA based on CDK4 (Hsa)
- Cdk6 (cyclin dependent kinase 6): implicated via orthology, IEA based on CDK6 (Hsa) | marker via orthology, IEA based on CDK6 (Hsa)
- Cdkn1a (cyclin dependent kinase inhibitor 1A): implicated via orthology, IEA based on CDKN1A (Hsa)
- Cdkn2a (cyclin dependent kinase inhibitor 2A): implicated via orthology, IEA based on CDKN2A (Hsa)
- Cdkn2b (cyclin dependent kinase inhibitor 2B): implicated via orthology, IEA based on CDKN2A (Hsa)
- Chaf1a (chromatin assembly factor 1, subunit A): implicated via orthology, IEA based on CHAF1A (Hsa)
- Chaf1b (chromatin assembly factor 1, subunit B): marker via orthology, IEA based on CHAF1B (Hsa)
- Cntn2 (contactin 2): marker via orthology, IEA based on CNTN2 (Hsa)
- Csf1 (colony stimulating factor 1 (macrophage)): implicated via orthology, IEA based on Csf1 (Rno)
- Ctsb (cathepsin B): implicated via orthology, IEA based on Ctsb (Rno)
- Cxcr3 (C-X-C motif chemokine receptor 3): implicated via orthology, IEA based on Cxcr3 (Rno)
- Cyp2e1 (cytochrome P450, family 2, subfamily e, polypeptide 1): implicated via orthology, IEA based on CYP2E1 (Hsa)
- Dcn (decorin): implicated via orthology, IEA based on DCN (Hsa)
- Dcx (doublecortin): marker via orthology, IEA based on DCX (Hsa)
- Ddr1 (discoidin domain receptor family, member 1): marker via orthology, IEA based on DDR1 (Hsa)
- Dlk1 (delta like non-canonical Notch ligand 1): marker via orthology, IEA based on DLK1 (Hsa)
- E2f1 (E2F transcription factor 1): marker via orthology, IEA based on E2F1 (Hsa)
- E2f3 (E2F transcription factor 3): marker via orthology, IEA based on E2F3 (Hsa)
- Efemp1 (epidermal growth factor-containing fibulin-like extracellular matrix protein 1): marker via orthology, IEA based on EFEMP1 (Hsa)
- Egf (epidermal growth factor): implicated via orthology, IEA based on EGF (Hsa)
- Egfr (epidermal growth factor receptor): implicated via orthology, IEA based on EGFR (Hsa), Egfr (Dme), Egfr (Rno) | marker via orthology, IEA based on EGFR (Hsa)
- Entpd2 (ectonucleoside triphosphate diphosphohydrolase 2): implicated via orthology, IEA based on ENTPD2 (Hsa)
- Epo (erythropoietin): implicated via orthology, IEA based on EPO (Hsa)
- Epor (erythropoietin receptor): implicated via orthology, IEA based on EPOR (Hsa), Epor (Rno)
- Erbb2 (erb-b2 receptor tyrosine kinase 2): implicated via orthology, IEA based on ERBB2 (Hsa), Egfr (Dme)
- Erbb3 (erb-b2 receptor tyrosine kinase 3): implicated via orthology, IEA based on Egfr (Dme)
- Erbb4 (erb-b2 receptor tyrosine kinase 4): implicated via orthology, IEA based on Egfr (Dme)
- Ercc1 (excision repair cross-complementing rodent repair deficiency, complementation group 1): implicated via orthology, IEA based on ERCC1 (Hsa)
- Ercc2 (excision repair cross-complementing rodent repair deficiency, complementation group 2): implicated via orthology, IEA based on ERCC2 (Hsa)
- Ercc5 (excision repair cross-complementing rodent repair deficiency, complementation group 5): implicated via orthology, IEA based on ERCC5 (Hsa)
- F2 (coagulation factor II): implicated via orthology, IEA based on F2 (Rno)
- Fgfr1 (fibroblast growth factor receptor 1): implicated via orthology, IEA based on htl (Dme)
- Fgfr2 (fibroblast growth factor receptor 2): implicated via orthology, IEA based on htl (Dme)
- Fgfr3 (fibroblast growth factor receptor 3): implicated via orthology, IEA based on htl (Dme)
- Fgfr4 (fibroblast growth factor receptor 4): implicated via orthology, IEA based on htl (Dme)
- Flt3l (FMS-like tyrosine kinase 3 ligand): implicated via orthology, IEA based on FLT3LG (Hsa)
- Gja1 (gap junction protein, alpha 1): implicated via orthology, IEA based on Gja1 (Rno)
- Gstm1 (glutathione S-transferase, mu 1): implicated via orthology, IEA based on GSTM1 (Hsa)
- Gstm2 (glutathione S-transferase, mu 2): implicated via orthology, IEA based on GSTM1 (Hsa)
- Gstm3 (glutathione S-transferase, mu 3): implicated via orthology, IEA based on GSTM1 (Hsa)
- Gstm5 (glutathione S-transferase, mu 5): implicated via orthology, IEA based on GSTM3 (Hsa)
- Gstm6 (glutathione S-transferase, mu 6): implicated via orthology, IEA based on GSTM1 (Hsa)
- Gstp1 (glutathione S-transferase, pi 1): implicated via orthology, IEA based on GSTP1 (Hsa)
- Gstp2 (glutathione S-transferase, pi 2): implicated via orthology, IEA based on GSTP1 (Hsa)
- Gstp3 (glutathione S-transferase pi 3): implicated via orthology, IEA based on GSTP1 (Hsa)
- Hdac3 (histone deacetylase 3): marker via orthology, IEA based on HDAC3 (Hsa)
- Hells (helicase, lymphoid specific): marker via orthology, IEA based on HELLS (Hsa)
- Hgf (hepatocyte growth factor): marker via orthology, IEA based on HGF (Hsa)
- Hmgb1 (high mobility group box 1): implicated via orthology, IEA based on Hmgb1 (Rno)
- Hras (Hras proto-oncogene, GTPase): implicated, TAS (Tg(GFAP-Hras1)2Agu) PMID:11325859 | implicated via orthology, IEA based on Ras85D (Dme)
- Hspa5 (heat shock protein family A (Hsp70) member 5): marker via orthology, IEA based on HSPA5 (Hsa)
- Idh1 (isocitrate dehydrogenase 1 (NADP+), soluble): implicated via orthology, IEA based on IDH1 (Hsa); IEA based on IDP1 (Sce), IDP2 (Sce)
- Idh2 (isocitrate dehydrogenase 2 (NADP+), mitochondrial): implicated via orthology, IEA based on IDP2 (Sce)
- Ifng (interferon gamma): implicated via orthology, IEA based on Ifng (Rno)
- Igf1 (insulin-like growth factor 1): marker via orthology, IEA based on IGF1 (Hsa)
- Igf1r (insulin-like growth factor I receptor): implicated via orthology, IEA based on IGF1R (Hsa), InR (Dme)
- Igf2 (insulin-like growth factor 2): marker via orthology, IEA based on IGF2 (Hsa)
- Igfbp3 (insulin-like growth factor binding protein 3): marker via orthology, IEA based on IGFBP3 (Hsa)
- Il10 (interleukin 10): implicated via orthology, IEA based on IL10 (Hsa)
- Il2 (interleukin 2): implicated via orthology, IEA based on IL2 (Hsa)
- Il7 (interleukin 7): implicated via orthology, IEA based on Il7 (Rno)
- Insr (insulin receptor): implicated via orthology, IEA based on InR (Dme)
- Insrr (insulin receptor-related receptor): implicated via orthology, IEA based on InR (Dme)
- Kdm5b (lysine demethylase 5B): implicated via orthology, IEA based on KDM5B (Hsa) | marker via orthology, IEA based on KDM5B (Hsa)
- Kdr (kinase insert domain protein receptor): marker via orthology, IEA based on KDR (Hsa)
- Kras (Kras proto-oncogene, GTPase): marker via orthology, IEA based on KRAS (Hsa) | implicated via orthology, IEA based on Ras85D (Dme)
- Lgals3 (lectin, galactose binding, soluble 3): marker via orthology, IEA based on Lgals3 (Rno)
- Lig4 (ligase IV, DNA, ATP-dependent): implicated via orthology, IEA based on LIG4 (Hsa)
- Lta (lymphotoxin A): implicated via orthology, IEA based on LTA (Hsa)
- Map2k1 (mitogen-activated protein kinase kinase 1): implicated via orthology, IEA based on MAP2K1 (Hsa)
- Mapkbp1 (mitogen-activated protein kinase binding protein 1): implicated via orthology, IEA based on Wdr62 (Dme)
- Met (met proto-oncogene, receptor tyrosine kinase): marker via orthology, IEA based on Met (Rno)
- Mir215 (microRNA 215): marker via orthology, IEA based on MIR215 (Hsa)
- Mki67 (antigen identified by monoclonal antibody Ki 67): implicated via orthology, IEA based on Mki67 (Rno)
- Mmp2 (matrix metallopeptidase 2): marker via orthology, IEA based on Mmp2 (Rno)
- Mtor (mechanistic target of rapamycin kinase): marker via orthology, IEA based on MTOR (Hsa)
- Nadsyn1 (NAD synthetase 1): implicated via orthology, IEA based on NADSYN1 (Hsa)
- Ndrg4 (N-myc downstream regulated gene 4): marker via orthology, IEA based on NDRG4 (Hsa)
- Nf1 (neurofibromin 1): implicated via orthology, IEA based on NF1 (Hsa)
- Nos3 (nitric oxide synthase 3, endothelial cell): marker via orthology, IEA based on NOS3 (Hsa)
- Nras (Nras proto-oncogene, GTPase): implicated via orthology, IEA based on Ras85D (Dme)
- Pcmt1 (protein-L-isoaspartate (D-aspartate) O-methyltransferase 1): marker via orthology, IEA based on Pcmt1 (Rno)
- Pdap1 (PDGFA associated protein 1): marker via orthology, IEA based on PDAP1 (Hsa)
- Pdgfa (platelet derived growth factor, alpha): implicated via orthology, IEA based on PDGFA (Hsa)
- Pdgfb (platelet derived growth factor subunit B): marker via orthology, IEA based on PDGFB (Hsa) | implicated via orthology, IEA based on PDGFB (Hsa)
- Pik3cb (phosphatidylinositol-4,5-bisphosphate 3-kinase catalytic subunit beta): implicated via orthology, IEA based on Pi3K92E (Dme)
- Pik3cd (phosphatidylinositol-4,5-bisphosphate 3-kinase catalytic subunit delta): implicated via orthology, IEA based on Pi3K92E (Dme)
- Pik3r3 (phosphoinositide-3-kinase regulatory subunit 3): marker via orthology, IEA based on PIK3R3 (Hsa)
- Plau (plasminogen activator, urokinase): marker via orthology, IEA based on PLAU (Hsa)
- Pole (polymerase (DNA directed), epsilon): implicated via orthology, IEA based on POL2 (Sce)
- Prkca (protein kinase C, alpha): implicated via orthology, IEA based on PRKCA (Hsa)
- Prkci (protein kinase C, iota): implicated via orthology, IEA based on aPKC (Dme)
- Prkcz (protein kinase C, zeta): implicated via orthology, IEA based on aPKC (Dme)
- Pten (phosphatase and tensin homolog): implicated via orthology, IEA based on PTEN (Hsa); IEA based on PTEN (Hsa), Pten (Dme)
- Raf1 (Raf1 proto-oncogene, serine/threonine kinase): implicated via orthology, IEA based on Raf (Dme)
- Rnf43 (ring finger protein 43): marker via orthology, IEA based on RNF43 (Hsa)
- Serpine1 (serine (or cysteine) peptidase inhibitor, clade E, member 1): marker via orthology, IEA based on SERPINE1 (Hsa)
- Setdb1 (SET domain, bifurcated 1): marker via orthology, IEA based on SETDB1 (Hsa)
- Sh3gl1 (SH3-domain GRB2-like 1): implicated via orthology, IEA based on SH3GL1 (Hsa), Sh3gl1 (Rno) | marker via orthology, IEA based on SH3GL1 (Hsa)
- Shc3 (src homology 2 domain-containing transforming protein C3): implicated via orthology, IEA based on SHC3 (Hsa)
- Sirt2 (sirtuin 2): implicated via orthology, IEA based on Sirt2 (Rno)
- Slc44a1 (solute carrier family 44, member 1): implicated via orthology, IEA based on SLC44A1 (Hsa)
- Slc6a3 (solute carrier family 6 (neurotransmitter transporter, dopamine), member 3): marker via orthology, IEA based on Slc6a3 (Rno)
- Slc7a5 (solute carrier family 7 (cationic amino acid transporter, y+ system), member 5): implicated via orthology, IEA based on Slc7a5 (Rno)
- Sox6 (SRY (sex determining region Y)-box 6): implicated via orthology, IEA based on SOX6 (Hsa)
- Sphk1 (sphingosine kinase 1): marker via orthology, IEA based on Sphk1 (Rno)
- Spp1 (secreted phosphoprotein 1): implicated via orthology, IEA based on Spp1 (Rno)
- St6gal1 (beta galactoside alpha 2,6 sialyltransferase 1): implicated via orthology, IEA based on St6gal1 (Rno)
- Tes (testin LIM domain protein): implicated via orthology, IEA based on TES (Hsa)
- Tesl1 (testin LIM domain protein like 1): implicated via orthology, IEA based on TES (Hsa)
- Tnc (tenascin C): marker via orthology, IEA based on Tnc (Rno)
- Tnf (tumor necrosis factor): implicated via orthology, IEA based on TNF (Hsa)
- Trp53 (transformation related protein 53): implicated via orthology, IEA based on TP53 (Hsa)
- Wdr11 (WD repeat domain 11): implicated via orthology, IEA based on Y110A7A.9 (Cel)
- Wdr62 (WD repeat domain 62): implicated via orthology, IEA based on Wdr62 (Dme)
- Xrcc1 (X-ray repair complementing 1): implicated via orthology, IEA based on XRCC1 (Hsa)
- Xrcc3 (X-ray repair complementing 3): implicated via orthology, IEA based on XRCC3 (Hsa)
- Yeats4 (YEATS domain containing 4): marker via orthology, IEA based on Yeats4 (Rno)

Further genes annotated to more specific terms (146):
- Actr3 (ARP3 actin-related protein 3)
- Adam3 (ADAM metallopeptidase domain 3)
- Adgrb1 (adhesion G protein-coupled receptor B1)
- Adgrl4 (adhesion G protein-coupled receptor L4)
- Akt1 (Akt serine/threonine kinase 1)
- Akt3 (Akt serine/threonine kinase 3)
- Alk (anaplastic lymphoma kinase)
- Alkal1 (ALK and LTK ligand 1)
- Alkal2 (ALK and LTK ligand 2)
- Alox5ap (arachidonate 5-lipoxygenase activating protein)
- Anxa1 (annexin A1)
- Apc (APC, WNT signaling pathway regulator)
- Arid1a (AT-rich interaction domain 1A)
- Arid1b (AT-rich interaction domain 1B)
- Arrb2 (arrestin, beta 2)
- Bag3 (BCL2-associated athanogene 3)
- Bax (BCL2-associated X protein)
- Bcl2 (B cell leukemia/lymphoma 2)
- Becn1 (beclin 1, autophagy related)
- Bst2 (bone marrow stromal cell antigen 2)
- Cadm2 (cell adhesion molecule 2)
- Camk2g (calcium/calmodulin-dependent protein kinase II gamma)
- Casp3 (caspase 3)
- Cbx6 (chromobox 6)
- Cbx7 (chromobox 7)
- Cbx8 (chromobox 8)
- Cd55 (CD55 molecule, decay accelerating factor for complement)
- Cd55b (CD55 molecule, decay accelerating factor for complement B)
- Chi3l1 (chitinase 3 like 1)
- Cpe (carboxypeptidase E)
- Cpeb1 (cytoplasmic polyadenylation element binding protein 1)
- Ctnnb1 (catenin beta 1)
- Ctsh (cathepsin H)
- D1Pas1 (DNA segment, Chr 1, Pasteur Institute 1)
- Ddx3x (DEAD box helicase 3, X-linked)
- Ddx3y (DEAD box helicase 3, Y-linked)
- Dmbt1 (deleted in malignant brain tumors 1)
- Dok2 (docking protein 2)
- Eef2 (eukaryotic translation elongation factor 2)
- Elp1 (elongator complex protein 1)
- Enpp1 (ectonucleotide pyrophosphatase/phosphodiesterase 1)
- Ezh2 (enhancer of zeste 2 polycomb repressive complex 2 subunit)
- Fabp7 (fatty acid binding protein 7, brain)
- Fadd (Fas associated via death domain)
- Fas (Fas cell surface death receptor)
- Fasl (Fas ligand)
- Foxa1 (forkhead box A1)
- Fubp1 (far upstream element (FUSE) binding protein 1)
- Fxn (frataxin)
- Gapdh (glyceraldehyde-3-phosphate dehydrogenase)
- Gapdhrt (glyceraldehyde-3-phosphate dehydrogenase, retrotransposed)
- Gapdhrt2 (glyceraldehyde-3-phosphate dehydrogenase, retrotransposed 2)
- Gas7 (growth arrest specific 7)
- Gpr161 (G protein-coupled receptor 161)
- Gstt1 (glutathione S-transferase, theta 1)
- H3f3a (H3.3 histone A)
- H3f3b (H3.3 histone B)
- Heatr1 (HEAT repeat containing 1)
- Hif1a (hypoxia inducible factor 1, alpha subunit)
- Ifnb1 (interferon beta 1, fibroblast)
- Il16 (interleukin 16)
- Kcnc2 (potassium voltage gated channel, Shaw-related subfamily, member 2)
- Kdm1b (lysine (K)-specific demethylase 1B)
- Kdm4b (lysine (K)-specific demethylase 4B)
- Kdm4c (lysine (K)-specific demethylase 4C)
- Kif1b (kinesin family member 1B)
- L1cam (L1 cell adhesion molecule)
- Lbp (lipopolysaccharide binding protein)
- Lin28b (lin-28 homolog B)
- Llgl1 (LLGL1 scribble cell polarity complex component)
- Llgl2 (LLGL2 scribble cell polarity complex component)
- Lrrc32 (leucine rich repeat containing 32)
- Ltk (leukocyte tyrosine kinase)
- Lztr1 (leucine-zipper-like transcriptional regulator, 1)
- Map1lc3a (microtubule-associated protein 1 light chain 3 alpha)
- Map2k2 (mitogen-activated protein kinase kinase 2)
- Map2k3 (mitogen-activated protein kinase kinase 3)
- Mapk1 (mitogen-activated protein kinase 1)
- Mdm2 (MDM2 proto-oncogene)
- Mgmt (O-6-methylguanine-DNA methyltransferase)
- Mir139 (microRNA 139)
- Mir155hg (Mir155 host gene (non-protein coding))
- Mir31 (microRNA 31)
- Mir542 (microRNA 542)
- Mmp1a (matrix metallopeptidase 1a (interstitial collagenase))
- Mmp1b (matrix metallopeptidase 1b (interstitial collagenase))
- Mmp7 (matrix metallopeptidase 7)
- Mmp9 (matrix metallopeptidase 9)
- Mre11a (MRE11A homolog A, double strand break repair nuclease)
- Mtfp1 (mitochondrial fission process 1)
- Mtr (5-methyltetrahydrofolate-homocysteine methyltransferase)
- Mycn (Mycn proto-oncogene, bHLH transcription factor)
- Mycs (myc-like oncogene, s-myc protein)
- Ncam1 (neural cell adhesion molecule 1)
- Nedd8 (neural precursor cell expressed, developmentally down-regulated gene 8)
- Nfkbia (nuclear factor of kappa light polypeptide gene enhancer in B cells inhibitor, alpha)
- Nkain2 (Na+/K+ transporting ATPase interacting 2)
- Nme1 (NME/NM23 nucleoside diphosphate kinase 1)
- Nodal (nodal growth differentiation factor)
- Nsd1 (nuclear receptor-binding SET-domain protein 1)
- Ntrk1 (neurotrophic tyrosine kinase, receptor, type 1)
- Pdgfra (platelet derived growth factor receptor, alpha polypeptide)
- Pdgfrb (platelet derived growth factor receptor, beta polypeptide)
- Pdpn (podoplanin)
- Pecam1 (platelet/endothelial cell adhesion molecule 1)
- Pgf (placental growth factor)
- Phox2b (paired-like homeobox 2b)
- Pik3r1 (phosphoinositide-3-kinase regulatory subunit 1)
- Pramel13 (PRAME like 13)
- Ptch1 (patched 1)
- Ptch2 (patched 2)
- Ptges3 (prostaglandin E synthase 3)
- Ptgs1 (prostaglandin-endoperoxide synthase 1)
- Ptgs2 (prostaglandin-endoperoxide synthase 2)
- Ptn (pleiotrophin)
- Ptprb (protein tyrosine phosphatase receptor type B)
- Rb1 (RB transcriptional corepressor 1)
- Rpl35a (ribosomal protein L35A)
- Rpl5 (ribosomal protein L5)
- Rtel1 (regulator of telomere elongation helicase 1)
- Scnn1a (sodium channel, nonvoltage-gated 1 alpha)
- Serpinf1 (serine (or cysteine) peptidase inhibitor, clade F, member 1)
- Serping1 (serine (or cysteine) peptidase inhibitor, clade G, member 1)
- Smo (smoothened, frizzled class receptor)
- Sncg (synuclein, gamma)
- Snrpe (small nuclear ribonucleoprotein E)
- Stat3 (signal transducer and activator of transcription 3)
- Stat5a (signal transducer and activator of transcription 5A)
- Sufu (SUFU negative regulator of hedgehog signaling)
- Trp73 (transformation related protein 73)
- Tsc2 (TSC complex subunit 2)
- Tubb1 (tubulin, beta 1 class VI)
- Tubb2a (tubulin, beta 2A class IIA)
- Tubb2b (tubulin, beta 2B class IIB)
- Tubb3 (tubulin, beta 3 class III)
- Tubb4a (tubulin, beta 4A class IVA)
- Tubb4b (tubulin, beta 4B class IVB)
- Tubb5 (tubulin, beta 5 class I)
- Tubb6 (tubulin, beta 6 class V)
- Usp22 (ubiquitin specific peptidase 22)
- Usp27x (ubiquitin specific peptidase 27, X chromosome)
- Usp3 (ubiquitin specific peptidase 3)
- Usp51 (ubiquitin specific protease 51)
- Vegfa (vascular endothelial growth factor A)
- Vgll2 (vestigial like family member 2)
- Vgll3 (vestigial like family member 3)

Disease: high grade glioma
A cell type cancer that has material basis in glial cells and is located in brain or located in spine.
Identifier: DOID:3070
Synonyms: glial cell tumor; glial cell tumors; glioma; gliomas; malignant glioma; malignant gliomas
Parent terms: is a cell type cancer; is a spinal disease; is a brain cancer; is a bone cancer
Child terms with annotated genes: brain glioma (28); diffuse midline glioma, H3 K27-altered (4); dysembryoplastic neuroepithelial tumor (1); malignant astrocytoma (173); oligodendroglioma (4); brain stem glioma (1); mixed glioma (1)
